# Ctnnbl1 (catenin, beta like 1)

Organism: Mus musculus
Source: RegNetwork

Targets (3):
Cdc5l, Hspa8, Prpf19
